Organism: Mus musculus
Source: miEAA, GO Annotations indirect mature

microRNAs (15):
mmu-miR-136-5p, mmu-miR-15a-5p, mmu-miR-297a-5p, mmu-miR-297b-5p, mmu-miR-297c-5p, mmu-miR-324-3p, mmu-miR-329-3p, mmu-miR-362-3p, mmu-miR-466f-3p, mmu-miR-466i-3p, mmu-miR-466m-3p, mmu-miR-466o-3p, mmu-miR-568, mmu-miR-664-3p, mmu-miR-703

microRNA set: positive regulation of cell volume (GO:0045795)
